# rno-miR-6323

Organism: Rattus norvegicus
Source: miRDB v6.0
Method: targets predicted by MirTarget, scored from 50 to 100; a score above 80 is most likely real

Predicted targets, score 80 to 90 (38):
- Yrdc (yrdC N(6)-threonylcarbamoyltransferase domain containing)
- Rbpms2 (RNA binding protein, mRNA processing factor 2)
- Cfap276 (cilia and flagella associated protein 276)
- Rb1cc1 (RB1-inducible coiled-coil 1)
- Mllt10 (MLLT10, histone lysine methyltransferase DOT1L cofactor)
- Nrsn2 (neurensin 2)
- Zfp672 (zinc finger protein 672)
- Tnrc6b (trinucleotide repeat containing adaptor 6B)
- Zfp608 (zinc finger protein 608)
- Foxa2 (forkhead box A2)
- Pip5k1c (phosphatidylinositol-4-phosphate 5-kinase type 1 gamma)
- Prps1 (phosphoribosyl pyrophosphate synthetase 1)
- Gla (galactosidase, alpha)
- Commd2 (COMM domain containing 2)
- Pacsin1 (protein kinase C and casein kinase substrate in neurons 1)
- Prelid3a (PRELI domain containing 3A)
- Nrros (negative regulator of reactive oxygen species)
- Arhgap15 (Rho GTPase activating protein 15)
- Gdf10 (growth differentiation factor 10)
- Enah (ENAH, actin regulator)
- Zfp668 (zinc finger protein 668)
- Itgb5 (integrin subunit beta 5)
- Gpr150 (G protein-coupled receptor 150)
- Gcm2 (glial cells missing transcription factor 2)
- Vps33a (VPS33A core subunit of CORVET and HOPS complexes)
- Fpr1 (formyl peptide receptor 1)
- Krtap14 (keratin associated protein 14)
- C1qtnf7 (C1q and TNF related 7)
- Selenof (selenoprotein F)
- H6pd (hexose-6-phosphate dehydrogenase (glucose 1-dehydrogenase))
- Erap1 (endoplasmic reticulum aminopeptidase 1)
- Hsdl1 (hydroxysteroid dehydrogenase like 1)
- Rcsd1 (RCSD domain containing 1)
- Nefl (neurofilament light chain)
- Ttc5 (tetratricopeptide repeat domain 5)
- Tc2n (tandem C2 domains, nuclear)
- Dusp1 (dual specificity phosphatase 1)
- Ccer1 (coiled-coil glutamate-rich protein 1)

Predicted targets, score 90 to 100 (7):
Hccs Atp5f1a Cmtr2 Mks1 Zfp763 Gpr174 Slc14a2
